Organism: Homo sapiens
Source: Gene Ontology annotations
Aspect: biological process
Further genes annotated only to more specific terms: 385
Evidence codes: IBA biological aspect of ancestor; IDA direct assay; IEA electronic annotation; IMP mutant phenotype; ISS sequence or structural similarity; TAS traceable author statement

Genes annotated directly (16):
- USP6 (ubiquitin specific peptidase 6): involved in, IDA PMID:15509780
- MBTPS1 (membrane bound transcription factor peptidase, site 1): involved in, IMP PMID:30046013
- PLD1 (phospholipase D1): involved in, IBA
- DYNC1LI1 (dynein cytoplasmic 1 light intermediate chain 1): involved in, IDA PMID:20026645
- VAMP2 (vesicle associated membrane protein 2): involved in, ISS
- FES (FES proto-oncogene, tyrosine kinase): involved in, TAS PMID:11339827
- PLD2 (phospholipase D2): involved in, IBA
- RAB11A (RAB11A, member RAS oncogene family): involved in, IDA PMID:20026645; IMP PMID:22613965; IDA PMID:25673879
- NRP1 (neuropilin 1): involved in, TAS PMID:21245381
- SLC30A8 (solute carrier family 30 member 8): involved in, ISS; IEA
- LRRK2 (leucine rich repeat kinase 2): involved in, IEA
- PRKAA1 (protein kinase AMP-activated catalytic subunit alpha 1): involved in, IEA
- RAB11FIP3 (RAB11 family interacting protein 3): involved in, IMP PMID:20026645; IMP PMID:25673879
- WDR44 (WD repeat domain 44): involved in, IMP PMID:31204173; IBA
- LYSET (lysosomal enzyme trafficking factor): involved in, IMP PMID:36074822
- RAB25 (RAB25, member RAS oncogene family): involved in, IMP PMID:22613965

Complexes and other annotated entities (1):
- Amyloid-beta protein 42 oligomeric complex: involved in, IDA (occurs in synapse) PMID:25390368; IDA (occurs in synapse; occurs in neuron) PMID:25390368; IMP (occurs in hippocampal formation; occurs in neuron) PMID:25390692

GO term: regulation of vesicle-mediated transport
Any process that modulates the rate, frequency, or extent of vesicle-mediated transport, the directed movement of substances, either within a vesicle or in the vesicle membrane, into, out of or within a cell.
Identifier: GO:0060627
Parent terms: is a regulation of cellular process; is a regulation of transport
Regulates: regulates vesicle-mediated transport
Child terms with annotated genes: regulation of exocytosis (175); regulation of vesicle fusion (34); regulation of Golgi to plasma membrane protein transport (13); regulation of receptor-mediated endocytosis (122); regulation of ER to Golgi vesicle-mediated transport (20); regulation of synaptic vesicle cycle (15); regulation of transcytosis (2); regulation of retrograde transport, endosome to Golgi (9); regulation of retrograde vesicle-mediated transport, Golgi to ER (2); regulation of early endosome to late endosome transport (20); regulation of endocytic recycling (24); regulation of caveolin-mediated endocytosis (7)
